Sulfonylurea Compounds
Homo sapiens, Enrichr library PhenGenI Association 2021

Set type: genes mapped to variants associated with a trait
Resource: https://www.ncbi.nlm.nih.gov/gap/phegeni

Genes (64):
ANO3, CADPS, CALM1P2, CNTLN, CNTNAP5, COQ2, CSMD1, DCLK1, DNM3, DOCK9, EIF3IP1, ETS1, FABP5P6, FAM170A, FARS2, FBXO15, GLS, IGSF11, KCNS3, KIRREL3-AS3, LANCL2, LINC00290, LINC01478, LINC02903, LOC101927078,
LOC102724541, LOC90768, LRRC63, LSP1P3, MAIP1, MAPRE1P2, MDN1, ME3, MGC34796, MIR548AV, NFIA, NRXN3, OR10V7P, PABPC1P2, PCDH7, PLAC8, PTMAP8, PURPL, RDH14, RPL21P59, RPL26P14, RPL35AP19, RPL36AP40, RPL7P20, RPS6P4,
SLC15A1, SLC24A3, SNTB1, SPATS2L, SS18, STAT1, TAFA4, TINAG, TOMM22P6, TSN, UQCC1, YWHAQP1, ZNF521, ZNF638
